Organism: Rattus norvegicus
Source: miEAA, miRBase Seed family mature

microRNAs (1):
- rno-miR-758-5p

microRNA set: GGUUGAC
